# PD232888

Organism: Homo sapiens
Source: Probes & Drugs

Targets (10):
- GAA (alpha glucosidase): biochemical pActivity 6.05
- KLF5 (KLF transcription factor 5): cellular pActivity 7.37
- KMT2A (lysine methyltransferase 2A): biochemical pActivity 4.8
- MAPT (microtubule associated protein tau): biochemical pActivity 4.8
- MEN1 (menin 1): biochemical pActivity 4.8
- MITF (melanocyte inducing transcription factor): cellular pActivity 4.7
- PAX8 (paired box 8): cellular pActivity 6.2
- PHKA2 (phosphorylase kinase regulatory subunit alpha 2): biochemical pActivity 4.85
- PKM (pyruvate kinase M1/2): biochemical pActivity 4.85
- RORC (RAR related orphan receptor C): biochemical pActivity 7.22
